# G protein-coupled adenosine receptor signaling pathway

Organism: Sus scrofa
Source: Gene Ontology annotations
Aspect: biological process
Evidence codes: IBA biological aspect of ancestor; IEA electronic annotation

The series of molecular signals generated as a consequence of a receptor binding to extracellular adenosine and transmitting the signal to a heterotrimeric G-protein complex to initiate a change in cell activity.

Genes annotated directly (2):
- ADORA2A (adenosine A2a receptor): involved in, IEA; IBA
- TMIGD3 (transmembrane and immunoglobulin domain containing 3): involved in, IEA; IBA

Genes annotated directly: involved in, IEA (4):
- ADORA1 (adenosine A1 receptor)
- ADORA2B (adenosine A2b receptor)
- GPR88 (G protein-coupled receptor 88)
- P2RY12 (purinergic receptor P2Y12)

Identifier: GO:0001973
Synonyms: adenosine receptor signaling pathway, G-protein coupled; adenosine receptor signalling pathway; P1 receptor signaling pathway
Parent terms: is a G protein-coupled purinergic receptor signaling pathway
